microRNA set: MTHFR deficiency
Species: Homo sapiens
Database: miEAA, miRPathDB WikiPathways mature

microRNAs (20):
- hsa-miR-582-5p
- hsa-miR-29c-5p
- hsa-let-7a-3p
- hsa-miR-369-5p
- hsa-miR-6797-3p
- hsa-miR-6076
- hsa-miR-3918
- hsa-miR-29b-3p
- hsa-miR-148a-3p
- hsa-let-7b-3p
- hsa-miR-622
- hsa-miR-200c-3p
- hsa-miR-300
- hsa-miR-29a-3p
- hsa-miR-22-3p
- hsa-miR-200b-3p
- hsa-let-7f-1-3p
- hsa-miR-98-3p
- hsa-miR-193b-3p
- hsa-miR-2116-3p
